Neurodevelopmental Disorder with Progressive Microcephaly, Spasticity, and Brain Anomalies
Rattus norvegicus, Rat Genome Database disease ontology annotations

An autosomal recessive neurodevelopmental disorder characterized by infantile onset of progressive microcephaly and spasticity and severe global developmental delay resulting in profound mental retardation and severely impaired or absent motor function. (OMIM)

Identifier: DOID:9006140
Synonyms: NDMSBA; PLAA-related condition
Parent terms: is a microcephaly; is a Neurodevelopmental Disorders
Evidence codes: ISO sequence orthology

Genes annotated directly (2):
- Plaa (phospholipase A2, activating protein): ISO from OMIM; ISO from ClinVar PMID:25741868
- Trappc4 (trafficking protein particle complex subunit 4): ISO from ClinVar PMID:25741868
